# 18593933-Table1b

Organism: Homo sapiens
Source: Harmonizome dataset GeneSigDB Published Gene Signatures
Set type: PubMedID
Association: gene-PubMedID associations by PubMedID of publication reporting gene signature
Measurement: association by data aggregation

Genes (20):
- MT1X (metallothionein 1X)
- SLC2A3 (solute carrier family 2 member 3)
- ZFP36L1 (ZFP36 like 1 zinc finger CCCH-type)
- HSPA1B (heat shock protein family A (Hsp70) member 1B)
- FKBP5 (FKBP prolyl isomerase 5)
- CHML (CHM like Rab escort protein)
- FTX (FTX transcript, XIST regulator)
- MT1G (metallothionein 1G)
- GLG1 (golgi glycoprotein 1)
- SLC30A1 (solute carrier family 30 member 1)
- MT1F (metallothionein 1F)
- PAPPA (pappalysin 1)
- MT2A (metallothionein 2A)
- SLC26A2 (solute carrier family 26 member 2)
- SLC25A37 (solute carrier family 25 member 37)
- NPEPPS (aminopeptidase puromycin sensitive)
- CKAP4 (cytoskeleton associated protein 4)
- MT1H (metallothionein 1H)
- DENND11 (DENN domain containing 11)
- SRGAP1 (SLIT-ROBO Rho GTPase activating protein 1)

Study: PMID:18593933
Link: http://genesigdb.org/genesigdb/signaturedetail.jsp?signatureId=18593933-Table1b
